Organism: Mus musculus
Source: Mouse Genome Informatics, Mammalian Phenotype annotations of single-gene genotypes
Further genes annotated only to more specific terms: 708

Genes whose perturbation gives this phenotype (1):
- Thra (thyroid hormone receptor alpha): Thra<tm1Syc>/Thra<+> PMID:24914936

Phenotype: abnormal bone mineral content
any anomaly in the amount (usually in grams/cm) of bone mineral divided by a bone-scanned area
Identifier: MP:0010122
Synonyms: abnormal BMC
Parent terms: is a abnormal bone structure
Child terms with annotated genes: increased bone mineral content (259); decreased bone mineral content (459)
